symbiont-mediated perturbation of host cellular process
Candida tropicalis MYA-3404, Gene Ontology annotations

A process in which a symbiont alters or subverts a cellular biological process in its host organism. The host is defined as the larger of the organisms involved in a symbiotic interaction.

Identifier: GO:0044068
Synonyms: modulation by symbiont of host cellular process; modulation of host cellular process by symbiont; regulation by symbiont of host cellular process; regulation of host cellular process by symbiont
Parent terms: is a symbiont-mediated perturbation of host process
Aspect: biological process
Evidence codes: IEA electronic annotation

Genes annotated directly (1):
- CTRG_01201 (putative metalloreductase): acts upstream of or within, IEA
